# CERIVASTATIN

Organism: Homo sapiens
Source: Harmonizome dataset DGIdb Drug Targets 2026
Set type: drug
Association: protein-drug associations by data aggregation and curation
Measurement: association by data aggregation

(3R,5S)-3,5-dihydroxyhept-6-enoic acid in which the (7E)-hydrogen is substituted by a 4-(4-fluorophenyl)-2,6-diisopropyl-5-(methoxymethyl)pyridin-3-yl group. Formerly used (as its sodium salt) to lower cholesterol and prevent cardiovascular disease, it was withdrawn from the market worldwide in 2001 following reports of a severe form of muscle toxicity. (Chemical Entities of Biological Interest Ontology, CHEBI_3558)

Genes (4):
- RYR2 (ryanodine receptor 2)
- HMGCR (3-hydroxy-3-methylglutaryl-CoA reductase)
- CYP2C8 (cytochrome P450 family 2 subfamily C member 8)
- SLCO1B1 (solute carrier organic anion transporter family member 1B1)

Link: https://dgidb.org/results?searchType=drug&searchTerms=CERIVASTATIN
